Organism: Xenopus laevis
Source: Alliance of Genome Resources disease annotations
Evidence codes: IEA electronic annotation

Associated genes (2):
- c6.2.L (complement C6, gene 2 L homeolog): implicated via orthology, IEA based on C6 (Hsa)
- c6.L (complement C6, gene 1 L homeolog): implicated via orthology, IEA based on C6 (Hsa)

Disease: complement component 6 deficiency
A complement deficiency that is characterized by recurrent bacterial infections, has material basis in mutation in the C6 gene.
Identifier: DOID:0060299
Synonyms: C6D; C6 Deficiency; C6-RELATED DISORDERS
Parent terms: is a complement deficiency
